# Ganglioside GT1b (d18:0/26:0)

Organism: Homo sapiens
Source: Harmonizome dataset HMDB Metabolites of Enzymes
Set type: metabolite
Association: protein-metabolite associations by manual literature curation
Measurement: association by literature curation

Genes (39):
GPAA1, PIGB, PIGM, PIGS, PIGN, PLEKHA8P1, PIGA, PIGU, PIGO, NPC2, PLEKHA8, PIGW, CPTP, PIGL, PIGX, B3GNT5, PIGQ, PIGH, PIGV, B3GALT5, PIGC, PIGP, GLTPD2, PIGF, PIGZ,
PIGG, PIGT, CD1C, CD1D, PIGY, GBA2, CD1B, PIGK, CD1A, LBP, CD1E, GM2A, GLTP, GBGT1

Link: http://www.hmdb.ca/metabolites/HMDB11975
